Organism: Xenopus tropicalis
Source: Alliance of Genome Resources disease annotations
Evidence codes: IEA electronic annotation

Associated genes (1):
- alg2 (ALG2, alpha-1,3/1,6-mannosyltransferase): implicated via orthology, IEA based on ALG2 (Hsa)

Disease: congenital disorder of glycosylation Ii
A congenital disorder of glycosylation I that is characterized by iris coloboma, cataract, infantile spasms, developmental delay and abnormal coagulation factors and has material basis in compound heterozygous mutation in the ALG2 gene on chromosome 9q22.
Identifier: DOID:0080561
Synonyms: ALG2-CONGENITAL DISORDER OF GLYCOSYLATION; CDG1I; CDG Ii; CDGIi; congenital disorder of glycosylation 1i; congenital disorder of glycosylation type 1I
Parent terms: is a congenital disorder of glycosylation type I; is a autosomal recessive disease
